Cell type: Effector memory T cell, Oral cavity
Species: Homo sapiens
Database: CellMarker 2.0
Cell Ontology: CL:0000813
Papers: Contributions of T cell dysfunction to the resistance against anti-PD-1 therapy in oral carcinogenesis. Journal of experimental & clinical cancer research : CR 2019 (PMID 31291983)
Tissue: Oral cavity
Condition: normal

Marker genes (1):
- CD44 (CD44 molecule (IN blood group)): experiment (PMID 31291983)
